# phenytoin

Organism: Homo sapiens
Source: DSigDB
Evidence: PubChem bioassay activity

Targets (2):
- NFE2L2 (NFE2 like bZIP transcription factor 2): Potency 34.3762 uM
- NR1I2 (nuclear receptor subfamily 1 group I member 2): Potency 35.4813 uM
